Organism: Rattus norvegicus
Source: Rat Genome Database disease ontology annotations
Evidence codes: ISO sequence orthology; ISS sequence or structural similarity

Genes annotated directly (8):
- Cnga3 (cyclic nucleotide gated channel subunit alpha 3): ISO from ClinVar PMID:11536077
- Cacna1f (calcium voltage-gated channel subunit alpha1 F): ISO from ClinVar PMID:10900517
- Atf6 (activating transcription factor 6): ISO from ClinVar PMID:16199547
- Cngb3 (cyclic nucleotide gated channel subunit beta 3): ISO from ClinVar PMID:10888875
- Gnat2 (G protein subunit alpha transducin 2): ISO from ClinVar PMID:12077706; ISS from MouseDO
- Pde6c (phosphodiesterase 6C): ISO from ClinVar PMID:10393054; ISS from MouseDO
- Opn1mw (opsin 1, medium wave sensitive): ISO from ClinVar PMID:25741868
- Cabp4 (calcium binding protein 4): ISO from ClinVar PMID:30718709

Further genes annotated to more specific terms (1):
Pde6h

Disease: achromatopsia
A color blindness that is characterized by a congenital cone color vision disorder, the inability to perceive color and to achieve satisfactory visual acuity at high light levels has material basis in autosomal recessive inheritance.
Identifier: DOID:13911
Synonyms: ACHM; monochromatism
Parent terms: is a color blindness
Child terms with annotated genes: blue cone monochromacy (1); achromatopsia 6 (1); achromatopsia 2 (1); achromatopsia 3 (1); achromatopsia 7 (1); achromatopsia 4 (1); Achromatopsia 1 (4); Achromatopsia 5 (1)
